Organism: Caenorhabditis elegans
Source: WormEnrichr library Coexpression Predicted GO Biological Process 2018
Set type: genes predicted for the term from their co-expression with genes already linked to it

Genes (200):
acly-2, act-2, aka-1, ani-1, ani-2, aptf-3, apx-1, athp-2, C01F1.6, cdc-25.1, cdc-48.1, cdk-2, cdt-2, cec-10, ced-3, cept-2, cgh-1, chl-1, clk-2, cpb-1, cpb-3, cpg-1, cpg-2, crml-1, csr-1,
cul-3, cyb-2.2, cye-1, cyld-1, cyp-31A2, cyp-31A3, czw-1, dab-1, daf-18, dagl-2, daz-1, dna-2, dog-1, drp-1, ect-2, edc-3, efa-6, egg-4, egg-5, eif-2A, elli-1, ergo-1, F25G6.9, F26F2.7, F44E7.4,
gfat-1, gfat-2, gla-3, gld-1, gld-3, gld-4, glh-2, glp-1, gon-14, gpa-16, gpd-1, gpd-4, hcp-1, hira-1, hop-1, hrde-1, hrpk-1, hsr-9, icp-1, ife-3, ifet-1, ima-1, ima-2, imb-2, imb-3,
ints-2, inx-14, isw-1, K12D12.5, kars-1, kca-1, kin-4, klp-19, lem-3, let-711, let-99, lex-1, lin-36, lin-41, lin-45, M04F3.5, mans-4, marc-3, meg-1, meg-2, meg-4, mel-28, mes-1, mex-1, mex-5,
mex-6, mre-11, mrp-4, mrp-7, msh-6, mut-7, nasp-2, natc-1, nhl-2, nmy-2, nos-1, nos-3, npp-10, npp-14, npp-3, npp-7, npp-8, npp-9, nprt-1, ntl-2.2, ntl-3, num-1, oma-2, orc-1, par-3,
par-4, pash-1, patr-1, pgap-1, plk-1, plk-2, pold-1, pole-1, pos-1, prg-1, psme-4, ptr-2, puf-3, puf-5, puf-6, puf-8, pup-2, pygl-1, rcor-1, rde-3, rga-3, rga-4, rict-1, rme-2, rnp-8,
rpn-1, rpn-2, rpn-5, rpn-9, rpt-1, rsa-2, rtel-1, samp-1, sec-16A.1, sec-31, sel-5, sep-1, set-9, slfl-5, snpc-1.2, spd-2, spn-4, sqv-5, srgp-1, sun-1, sup-17, sur-2, szy-4, T12C9.7, taf-6.2,
tbc-2, tbc-20, tim-1, tlk-1, tpxl-1, uba-1, ufd-3, ulp-2, usip-1, usp28, vps-35, wago-4, wee-1.3, wip-1, wrn-1, xpc-1, xpf-1, Y57A10A.31, zif-1, zipt-7.1, ZK524.4, zwl-1, zyg-11, zyg-12, zyg-9

Gene set: positive regulation of meiotic nuclear division (GO:0045836)
